ubiquitin-protein transferase activity (GO:0004842)
Caenorhabditis elegans, WormEnrichr library GO Molecular Function GeneRIF

Set type: genes linked to the term through PubMed papers that mention both

Genes (11):
dlk-1 let-23 rpm-1 cdt-2 mom-5 plr-1 mib-1 cpb-3 cam-1 gld-1 lin-18
